10-formyltetrahydrofolate biosynthetic process
Candidozyma auris, Gene Ontology annotations

The chemical reactions and pathways resulting in the formation of 10-formyltetrahydrofolate, the formylated derivative of tetrahydrofolate.

Identifier: GO:0009257
Synonyms: 10-formyl-THF biosynthesis; 10-formyl-THF biosynthetic process; 10-formyltetrahydrofolate anabolism; 10-formyltetrahydrofolate biosynthesis; 10-formyltetrahydrofolate formation; 10-formyltetrahydrofolate synthesis
Parent terms: is a 10-formyltetrahydrofolate metabolic process; is a dicarboxylic acid biosynthetic process; is a tetrahydrofolate biosynthetic process
Aspect: biological process
Evidence codes: IEA electronic annotation

Genes annotated directly (1):
- B9J08_005123: acts upstream of or within, IEA
